# furin

Organism: Homo sapiens
Source: Harmonizome dataset GeneRIF Biological Term Annotations
Set type: biological term
Association: gene-biological term associations from literature-supported statements describing functions of genes
Measurement: association by literature curation

furin (paired basic amino acid cleaving enzyme). This gene encodes a member of the subtilisin-like proprotein convertase family, which includes proteases that process protein and peptide precursors trafficking through regulated or constitutive branches of the secretory pathway. It encodes a type 1 membrane bound protease that is expressed in many tissues, including neuroendocrine, liver, gut, and brain. The encoded protein undergoes an initial autocatalytic processing event in the ER and then sorts to the trans-Golgi network through endosomes where a second autocatalytic event takes place and the catalytic activity is acquired. The product of this gene is one of the seven basic amino acid-specific members which cleave their substrates at single or paired basic residues. Some of its substrates include proparathyroid hormone, transforming growth factor beta 1 precursor, proalbumin, pro-beta-secretase, membrane type-1 matrix metalloproteinase, beta subunit of pro-nerve growth factor and von Willebrand factor. It is also thought to be one of the proteases responsible for the activation of HIV envelope glycoproteins gp160 and gp140 and may play a role in tumor progression. This gene is located in close proximity to family member proprotein convertase subtilisin/kexin type 6 and upstream of the FES oncogene. Alternative splicing results in multiple transcript variants. [provided by RefSeq, Jan 2014] (NCBI Entrez Gene Database, 5045)

Genes (75):
SMAD3, NOTCH3, INHA, IGF1R, MMP2, PPARA, FAM20C, KISS1, SERPINA1, NAGPA, CSK, GSN, APBA3, SERPINE2, TGFB1, GORASP2, BCL2, TFRC, PCSK9, ADAM19, HAMP, PDGFA, MERTK, PCSK7, PIKFYVE,
ITM2B, TFR2, GDF5, SOX9, ADAM17, TNFSF13, SCNN1G, ADGRB1, PRDX1, HIF1A, KDR, ADAM10, SERPINE1, PDGFB, ADAMTS9, FGF23, BMP2, MAPK14, MSTN, CD109, TNFSF13B, MMP14, PCSK6, SOD3, INHBB,
BMP10, VEGFD, THRB, SMAD2, MT3, NPPC, HJV, ADAMTS4, PROCR, THRA, THBS1, VEGFC, AXL, PCSK5, CXCL10, SPAG9, GDF2, PRKG1, ADAMTS1, TF, ADAMTS17, RAB3D, CYSLTR1, FURIN, HFE
